microRNA set: SYNE2
Species: Homo sapiens
Database: miEAA, NPInter mature

microRNAs (4):
hsa-miR-500a-3p hsa-miR-501-3p hsa-miR-125a-3p hsa-miR-502-3p
